dibucaine
Homo sapiens, DSigDB

Evidence: PubChem bioassay activity

Targets (3):
- TDP1 (tyrosyl-DNA phosphodiesterase 1): Potency 20.5962 uM
- GMNN (geminin DNA replication inhibitor): Potency 20.5962 uM
- CYP1A2 (cytochrome P450 family 1 subfamily A member 2)
